TMEM229B (Homo sapiens): relations recorded in curated interaction databases

TMEM229B interacts with ACBD5 (IntAct/BioGRID) [PMID 32296183]; AQP6 (IntAct/BioGRID) [PMID 32296183]; ARL13B (IntAct/BioGRID) [PMID 32296183]; BIK (IntAct/BioGRID) [PMID 32296183]; CD53 (IntAct/BioGRID) [PMID 32296183]; CD79A (IntAct/BioGRID) [PMID 32296183]; CPLX4 (IntAct/BioGRID) [PMID 32296183]; CREB3L1 (IntAct/BioGRID) [PMID 32296183]; EBP (IntAct/BioGRID) [PMID 32296183]; ERGIC3 (IntAct/BioGRID) [PMID 32296183]; FAM209A (IntAct/BioGRID) [PMID 32296183]; FKBP7 (IntAct/BioGRID) [PMID 32296183]; GORAB (IntAct/BioGRID) [PMID 32296183]; GPX8 (IntAct/BioGRID) [PMID 32296183]; HSD17B13 (IntAct/BioGRID) [PMID 32296183]; ITGAM (IntAct/BioGRID) [PMID 32296183]; LHFPL5 (IntAct/BioGRID) [PMID 32296183]; MFF (IntAct/BioGRID) [PMID 32296183]; MFSD14B (IntAct/BioGRID) [PMID 32296183]; MGST3 (IntAct/BioGRID) [PMID 32296183]; MMGT1 (IntAct/BioGRID) [PMID 32296183]; MUC1 (IntAct/BioGRID) [PMID 32296183]; MYG1 (IntAct/BioGRID) [PMID 32296183]; NCR1 (IntAct/BioGRID) [PMID 32296183]; NEMP1 (IntAct/BioGRID) [PMID 32296183].
TMEM229B interacts with PANX1 (IntAct/BioGRID) [PMID 32296183]; PIGP (IntAct/BioGRID) [PMID 32296183]; PKMYT1 (IntAct/BioGRID) [PMID 32296183]; PVR (IntAct/BioGRID) [PMID 32296183]; REEP4 (IntAct/BioGRID) [PMID 32296183]; SEC22B (IntAct/BioGRID) [PMID 32296183]; SLC10A6 (IntAct/BioGRID) [PMID 32296183]; SLC39A2 (IntAct/BioGRID) [PMID 32296183]; SYT2 (IntAct/BioGRID) [PMID 32296183]; TLCD4 (IntAct/BioGRID) [PMID 32296183]; TMEM14B (IntAct/BioGRID) [PMID 32296183]; TMEM35A (IntAct/BioGRID) [PMID 32296183]; TMEM45B (IntAct/BioGRID) [PMID 32296183]; TMPRSS2 (IntAct/BioGRID) [PMID 32296183]; TSNARE1 (IntAct/BioGRID) [PMID 32296183]; VAPA (IntAct/BioGRID) [PMID 32296183]; VSIR (IntAct/BioGRID) [PMID 32296183].